Gene list: ITPK1
Species: Homo sapiens
Database: Harmonizome dataset Pathway Commons Protein-Protein Interactions
Description: inositol-tetrakisphosphate 1-kinase.  (NCBI Entrez Gene Database, 3705)
Link: http://www.ncbi.nlm.nih.gov/gene/3705
Set type: interacting protein
Association: protein-protein associations from low-throughput or high-throughput protein-protein interaction data
Measurement: association by data aggregation

Genes (921):
ABCF1 ABCF3 ABI1 ABR ACAP2 ACSF2 ACTB ACTL6A ACTR1A ACTR2 ADNP ADRM1 AFG2A AGK AHNAK AKAP8 ANAPC1 ANAPC2 ANAPC7 ANKFY1 ANLN ANXA11 ANXA6 ANXA7 ANXA9
AP1B1 AP1S1 AP2A1 AP2A2 AP2B1 AP2M1 AP3B1 AP3D1 AP3M1 AP3S1 APPL2 ARAF ARAP3 ARCN1 ARF6 ARFGEF1 ARFGEF2 ARFIP1 ARFRP1 ARGLU1 ARHGAP1 ARHGAP17 ARHGAP18 ARHGAP8 ARHGEF1
ARHGEF10L ARHGEF2 ARHGEF26 ARID1A ARL15 ARL2 ARL5A ARL6IP1 ARL8B ATG3 ATP6V0C ATP6V1A ATP6V1B2 ATP6V1C2 ATP6V1D ATP6V1E1 ATP6V1H ATR AURKB BAIAP2 BAZ1A BCAP31 BCAS2 BCLAF1 BID
BIN1 BLOC1S1 BLOC1S2 BLOC1S4 BNIP1 BRD2 BRD4 BRD7 BRD8 BTAF1 BUB1 BUB1B BUB3 BZW1 CAB39 CALM1 CALR CAPG CAPZA1 CARD10 CASK CCNB1 CCT2 CCT3 CCT4
CCT5 CCT6A CCT7 CCT8 CDC16 CDC20 CDC23 CDC27 CDC42 CDC42BPB CDC42BPG CDC42SE2 CDC5L CDC73 CDIPT CDK1 CDK11A CDK5 CDK9 CDKN2AIP CHD1L CHD8 CHEK1 CHERP CHMP6
CHP1 CIB1 CISD2 CKAP5 CLASP1 CLASP2 CLCN7 CLINT1 CLN5 CLPB CLTA CNOT1 CNOT10 CNOT12 CNOT3 COG3 COG4 COG5 COPA COPB1 COPB2 COPE COPG1 COPG2 COPS5
COPS8 COPZ1 CPLX1 CPSF2 CPSF3 CPSF7 CREBBP CSE1L CSNK1D CSNK2A2 CSTF3 CTNNA1 CTNND1 CTSA CUL1 CUX1 CWC15 DCTN2 DDB1 DDX17 DDX19A DDX19B DDX39A DDX39B DDX3X
DDX41 DDX42 DDX47 DDX5 DDX6 DEPDC7 DGKQ DIAPH1 DIDO1 DMAP1 DNAJA1 DNM1L DNM2 DOCK1 DOCK5 DOCK8 DOP1B DRG1 DSP DTNBP1 DTYMK DUSP3 DYNC1H1 DYNC1I2 DYNC1LI1
DYNC1LI2 DYNLL1 DYNLRB1 ECSIT ECT2 EDC4 EEF1A1 EFTUD2 EGFR EHD1 EHD4 EHMT1 EIF2B4 EIF2D EIF2S3 EIF3B EIF3G EIF3I EIF4A1 EIF4A2 EIF4A3 EIF4G2 EIF5B ELAVL1 ELF2
ELMO3 ELP1 ENAH EPB41L2 EPB41L3 EPB41L5 EPHB2 EPPK1 EPS8L2 ERAL1 ERBB3 ERBIN ERCC1 ERCC6L ERGIC1 ERGIC2 ERLIN2 ETF1 ETV6 EWSR1 EXOC1 EXOC2 EXOC3 EXOC4 EXOC5
EXOC6 EXOC7 EXOC8 EXOSC10 EXPH5 FAF1 FANCD2 FANCI FASN FEN1 FERMT1 FGD3 FGD4 FHOD1 FIG4 FLII FNBP1L FUS GADD45GIP1 GALC GAPDH GAPVD1 GATAD2A GBA1 GBF1
GCN1 GDI2 GEMIN4 GEMIN6 GM2A GMPS GNA11 GNAQ GNAS GNB3 GOLGA7 GOLGB1 GOLIM4 GOLPH3 GOLPH3L GOLT1B GOPC GOSR1 GOSR2 GPRC5A GPS1 GPS2 GRTP1 GSDME GSK3B
GTF2I GTF3C2 GTF3C5 GTPBP1 GULP1 HAUS1 HAUS3 HAUS7 HAX1 HBS1L HDAC1 HDAC2 HDLBP HELLS HGS HIC2 HIP1 HIP1R HIRA HLA-B HLTF HNRNPA2B1 HNRNPC HNRNPF HNRNPH1
HNRNPK HNRNPM HNRNPU HOOK1 HOOK2 HSP90AA1 HSP90AB1 HSP90B1 HSPA12A HSPA5 HSPA6 HSPA8 HSPB1 HSPD1 HTT HUWE1 ILF2 ILK INTS1 INTS3 INTS6 INTS8 IPO5 IPO7 IPO9
IQGAP1 IRF9 IST1 JAK1 JUN KANSL1 KDM1A KHDRBS1 KIF11 KIF21A KIF2C KIF4A KIF5B KLC1 KLC2 KLC4 KNL1 KNTC1 KPNA2 KPNB1 LAMP1 LAMP2 LAMTOR3 LANCL1 LAS1L
LEMD3 LENG9 LIMS1 LIN7C LMNA LMO7 LRBA LRRC1 LRRC40 LRWD1 LSG1 LYN MACF1 MAD1L1 MAD2L1 MAGEE2 MAP1S MAP2K2 MAP2K3 MAP2K4 MAP2K7 MAP7 MAPK1 MAPK13 MAPK14
MAPK3 MAPK8 MAPKAPK2 MARK2 MATR3 MCM2 MDN1 MED12 MED12L MED16 MED4 MELK MOB1B MON2 MOSPD2 MPP2 MRE11 MSH2 MSH6 MTA2 MTA3 MTOR MTREX MVB12A MVP
MYBBP1A MYH9 MYO15B MYO6 MYOF NAAA NACC1 NAGLU NAPA NAPG NAT10 NBN NCAPD2 NCAPG NCAPH NCOR1 NCSTN NDC80 NEDD1 NEK6 NEK9 NELFB NEU1 NF1 NF2
NFKB2 NFKBIA NIBAN2 NIPBL NKIRAS2 NONO NPM1 NRAS NRG1 NSF NSUN5 NUDC NUDT21 NUF2 NUP107 NUP155 NUP93 ORC2 ORC3 OSBP OSBPL11 OSBPL3 OSBPL8 OXSR1 PACSIN2
PAK4 PARP1 PARVA PARVB PCBP1 PCBP2 PCNT PCTP PCYOX1 PDCD4 PDLIM7 PDS5A PDS5B PDZD8 PELO PFKM PFKP PGAM5 PHGDH PHLDA2 PHLDA3 PICALM PICK1 PIK3R1 PIK3R4
PITPNA PITPNM1 PKN2 PLA2G4A PLEC PLEK2 PLEKHA1 PLEKHF2 PLIN3 PLK1 PLRG1 PMF1 PNN POLD1 POLR1C POLR3D POLR3E PPFIA1 PPM1B PPM1D PPP1CA PPP2R1A PPP2R1B PPP2R2A PPT1
PRCC PRKAA1 PRKAB1 PRKAG1 PRKAR2A PRKDC PRP4K PRPF19 PRPF3 PRPF6 PRPF8 PSAP PSEN1 PSMC1 PSMC2 PSMC3 PSMC4 PSMC5 PSMC6 PSMD1 PSMD11 PSMD12 PSMD13 PSMD2 PSMD3
PSTPIP2 PTBP1 PTBP2 PTBP3 PTK2 PTK2B PTP4A1 PTPN1 PTPN6 PTPN9 PUM1 RAB13 RAB18 RAB1A RAB1B RAB20 RAB21 RAB25 RAB2A RAB35 RAB3GAP2 RAB43 RAB5A RAB5B RAB7A
RAB8A RAB9A RABL2A RAC1 RACGAP1 RAD18 RAD50 RALA RALB RALY RANBP1 RANBP2 RANGAP1 RAP1A RAP1GDS1 RAP2B RAVER1 RB1 RBBP4 RBBP5 RBBP7 RBM17 RBM39 RBM4 RBM45
RBM7 RBMX RBX1 RCOR1 REPS1 RFC2 RFC3 RFC4 RFC5 RFX1 RFX5 RHEB RHOA RHOF RHOG RHOT1 RHOT2 RIC8A RIF1 RIN1 RINT1 RMND1 RNF130 RNF17 RNF32-DT
ROCK1 ROCK2 RPL13 RPL22 RPL24 RPL31 RPLP0 RPS13 RPS27A RPS6KA1 RPS6KA3 RPS6KA4 RPS6KA5 RPS6KB2 RRAS RRAS2 RSU1 RTCB RUFY1 RUVBL1 RUVBL2 RXRB SACM1L SART1 SCAF8
SCAMP1 SCAMP2 SCAMP3 SCAMP4 SCARB2 SCFD2 SCRIB SCYL1 SCYL2 SDF4 SEC22B SEC23A SEC24C SEC31A SEC61A1 SEC61B SEC61G SEH1L SEL1L SELENBP1 SENP3 SEPTIN10 SEPTIN11 SEPTIN2 SEPTIN7
SEPTIN8 SEPTIN9 SETX SF3A1 SF3A2 SF3A3 SF3B1 SF3B2 SF3B3 SFI1 SFPQ SFT2D2 SGK3 SH2D3A SH3BP1 SH3GL2 SH3GLB1 SH3GLB2 SHC1 SHD SHROOM3 SIGMAR1 SIN3A SIRT1 SKP1
SLC30A9 SMAD2 SMAD4 SMARCA5 SMARCAD1 SMARCB1 SMARCC1 SMARCC2 SMARCD1 SMARCE1 SMC1A SMC2 SMC3 SMC4 SMCHD1 SMN2 SNAP23 SNAP29 SNAPC4 SNAPIN SNF8 SNRNP200 SNRNP40 SNRNP70 SNRPA
SNRPA1 SNRPD1 SNRPD3 SNRPE SNTB2 SNW1 SNX1 SNX12 SNX13 SNX14 SNX15 SNX17 SNX2 SNX27 SNX3 SNX4 SNX5 SNX6 SNX7 SNX8 SNX9 SPC25 SPEN SPTAN1 SPTBN1
SREK1 SRP54 SRP68 SRP72 SRRM1 SRSF1 SRSF4 SRSF7 SSUH2 STAB1 STAG2 STAM STARD7 STAT1 STAT3 STAT5A STAT5B STAT6 STEAP3 STK24 STK38 STK39 STOML2 STX12 STX17
STX18 STX3 STX4 STX5 STX7 STXBP2 STXBP3 SUGT1 SUMO1 SUPT16H SYK SYMPK SYNJ2BP TAF15 TAF5L TAGLN2 TANC2 TAOK1 TAOK3 TAP1 TAP2 TARDBP TBC1D1 TBC1D10B TBC1D15
TBC1D17 TBC1D4 TBC1D9B TBL1XR1 TCP1 TELO2 TGFBRAP1 THAP1 THRAP3 TIAL1 TJP2 TLN1 TLN2 TM9SF1 TMED1 TMOD3 TMPO TNFAIP2 TNFAIP8 TNK1 TNPO1 TP53 TPR TPX2 TRAF2
TRAP1 TRAPPC3 TRAPPC4 TRAPPC5 TRIM21 TRIM28 TRIP13 TRMT1L TRRAP TRUB1 TSC1 TSG101 TTC19 TTI1 TUBA1C TUBA4A TUBB TUBB4B TUBG1 TUBGCP2 TUBGCP3 TUBGCP4 TWF1 TXLNA U2AF1
U2AF2 U2SURP UBA5 UBC UBE2M UBE2N UBE2S UBL4A UBN1 UCHL5 UMPS UNC45A UNC93B1 UPF1 UPF2 URGCP USE1 USO1 USP10 USP24 USP39 USP9X VAC14 VAMP3 VAPA
VAPB VASP VIM VPS11 VPS16 VPS18 VPS25 VPS26A VPS28 VPS29 VPS33A VPS33B VPS35 VPS36 VPS37B VPS39 VPS45 VPS51 VPS52 VRK1 VTA1 WASH2P WASHC4 WASHC5 WDFY1
WDFY3 WDR18 WDR33 WLS WRNIP1 XPO4 XPO5 XPO7 XPOT XRN2 YEATS4 YIF1A YKT6 YLPM1 YWHAE ZBTB7C ZC3HC1 ZFPL1 ZNF638 ZW10 ZWILCH
